NR2C1 (nuclear receptor subfamily 2 group C member 1)
Homo sapiens, ChEA3 tissue library, endocrine glands

Content: genes co-expressed with the factor in samples of this tissue

Co-expressed genes (300):
FRMD8, EP400P1, HACE1, RNLS, SLC8B1, ARFRP1, CATSPERB, PCDHGA5, PURA, TAC3, ISG20, FASTKD1, PACS2, SESN1, RPSAP40, EIF3EP2, CFAP65, TECRP1, RP11-211A18.1, RP11-1267H10.2, SATL1, KIAA1210, CEMP1, KHDC1, RP4-730K3.3,
OR7E128P, OR7C1, NAGK, PLPPR2, RPL7L1P10, AL049758.2, PLAC9, RS1, REG4, ARLN, FAM227B, TRIM60P14, TRIM15, ATP5MC2P3, CFAP206, DASS-312M4.10, RCC2P8, FAM133CP, DYNLL1P1, AC018696.1, ADAM3A, SNRPCP10, TMEM31, CTC-518B2.8, PARPBP,
RP4-675G8.3, RP1-39G22.4, ING2, NAPG, WDR59, NDUFS5P5, KLF8, RP11-760D2.10, MTCO1P19, MYO1A, RP1-232L24.2, GAPDHP45, NCF4, HCN1, DDX50P1, GSG1, FAR2P3, KCTD9P4, ACSM2B, CIBAR1P2, NALCN, RPL31P50, RP11-757G14.3, CHCHD1, CYMP,
HNRNPCP9, KHDC1P1, LZTS2, CH17-262O2.1, EIF2S3B, RP4-604A21.1, RPP21, NUTF2P6, RP11-169K19.1, RP11-1082L8.1, OR4C4P, RP11-603K19.1, EIF4BP2, AE000660.4, C1orf146, SNRPCP9, BLOC1S2P1, HEATR5B, MORF4L2P1, CGB2, SLC25A6P2, CARD19, SPINT4, OR7E24, OR7D1P,
PRR7, NR2E1, IRAK1BP1, AC005740.3, MALRD1, C8orf89, RP11-325E14.2, RPL12P17, RP11-718L23.1, MTND5P8, TRIM39, YY2, ATP8B5P, AC005077.7, RPL12P7, RP11-465I4.3, NPHS2, KNOP1P5, PLPPR4, RPL7P9, RP11-309P22.1, NPM3, FAM27E3, MTND2P24, FANCC,
NCCRP1, RP3-375P9.2, RP11-586K12.13, RPL12P26, MRPL30P1, ZNF354A, RPL19P11, RP11-807H22.5, RP11-510I6.2, MPRIPP1, RP11-1042B17.1, GCSH, RP11-546B8.3, ZNF880, HMGB1P31, ZNF491, ISLR2, ANKS3, OR52P1, AC005262.4, SPRR2B, MTMR10, SARS2, POLR1D, AC013262.1,
KCNMB4, RPL12P21, RP1-66C13.4, DDB2, CEP112, CDYL, CLSPN, HSPD1P16, AC092580.1, MECR, INPP5E, FAR2P4, RPL10P3, TTLL9, ZNF25, ZDHHC17, FBXW12, RP11-366M4.11, MPPED1, AKR1B10P2, TENT4B, UGT1A1, PLA2G5, RP1-182O16.2, ZBTB37,
LA16C-60G3.6, RP11-646D13.1, MKNK1, KCNAB3, MRPL53P1, CNN2P6, RP11-230C9.1, BST1, CLK1, THAP12P9, TIMCCP1, FAM86DP, BTF3P12, KLHDC8B, ZNF540, RP11-147K6.2, AC009237.8, TTC34, SLC25A5P8, BCORP1, WDR82, SLIRP-OT1, GAST, HBZP1, GALNTL5,
AP000357.4, RP11-1084A12.1, FARSB, CTSO, ZNF260, TNNT2, CDK2AP2P1, AC159540.14, BTD, RPL21P110, ACAN, TECR, DBIL5P, THAP9, SMNDC1, TPMTP1, JRKL, SHISA3, CCNY, RPL34P31, HSD17B7, SLC25A5P2, PSORS1C2, FAM120B, GCSHP5,
ZNF230, GPR82, ATP5MJ, SLC35F1, CEACAM3, CALM2P4, SNRPFP1, MIDEAS, HS6ST1P1, KATNBL1P6, MTND2P8, STOML1, ACOXL, FBXL9P, CLYBL, TRMT10B, RP11-452G18.1, GGACT, GCC2, RPL12P35, TNPO1P3, STK24P1, TRPT1, RP11-805L22.2, HAUS6P1,
AC114812.5, NOP56P1, COG1, RP11-713C19.2, AC007365.4, ZNF674, SRP72P1, RP13-228J13.5, UFSP1, IGF2BP3, RPL23P2, TTC14, NPHP3, IGFLR1, MTND4LP5, H2BP6, MAGEC1, SRSF12, TJP1, CCL15, RP4-614C10.3, BCL6B, EIF2AK2, ANAPC4, TSHZ1,
RPL21P3, NOL9, WRAP73, NR1I3, FABP1, RP11-454P7.3, NTAN1, RP11-169L17.3, MTND4P10, PDSS2, POU5F2, ALPG, RBM6, ZNF500, PARS2, GPATCH11, CD27, ATP1B2, TMEM119, TRMT2B, RP11-574M7.1, CCDC90B, RP1-190J20.2, HACD1, SRARP
